Organism: Homo sapiens
Source: Harmonizome dataset ENCODE Transcription Factor Targets (part 1 of 4)
Set type: transcription factor
Association: target gene-transcription factor associations by binding of transcription factor near transcription start site of gene
Measurement: transcription factor DNA-binding by ChIP-seq

Genes (10688):
A4GALT, AAAS, AACS, AAGAB, AAK1, AAMDC, AAMP, AANAT, AAR2, AARS1, AARS2, AARSD1, AASDH, AASDHPPT, AATF, ABCA11P, ABCA15P, ABCA17P, ABCA2, ABCA3, ABCA5, ABCA7, ABCB10, ABCB4, ABCB6,
ABCB8, ABCC1, ABCC10, ABCC4, ABCC5, ABCD1, ABCD2, ABCD3, ABCD4, ABCE1, ABCF2, ABCF3, ABHD10, ABHD11, ABHD12, ABHD13, ABHD14A, ABHD14A-ACY1, ABHD14B, ABHD15, ABHD17B, ABHD18, ABHD3, ABHD5, ABHD6,
ABHD8, ABI1, ABI2, ABI3, ABITRAM, ABL1, ABLIM2, ABRACL, ABRAXAS1, ABRAXAS2, ABT1, ABTB1, ABTB2, ACAA1, ACAA2, ACACA, ACAD10, ACAD11, ACAD9, ACADM, ACADS, ACADSB, ACADVL, ACAP1, ACAP2,
ACAP3, ACAT2, ACBD3, ACBD4, ACBD5, ACBD6, ACCS, ACD, ACER2, ACHE, ACIN1, ACKR3, ACLY, ACO2, ACOT13, ACOT2, ACOT7, ACOT8, ACOT9, ACOX1, ACOX3, ACP1, ACP2, ACP5, ACP6,
ACSF2, ACSF3, ACSL1, ACSL3, ACSM4, ACSM5, ACSS1, ACTA2, ACTB, ACTG1, ACTL10, ACTL6A, ACTL6B, ACTMAP, ACTN4, ACTR10, ACTR1A, ACTR1B, ACTR2, ACTR3, ACTR3B, ACTR3C, ACTR5, ACTR6, ACTR8,
ACTRT3, ACVRL1, ACY1, ACY3, ACYP1, ACYP2, ADA, ADAM10, ADAM15, ADAM17, ADAM19, ADAM22, ADAM3A, ADAM8, ADAM9, ADAMTS3, ADAMTS6, ADAMTSL2, ADAMTSL4, ADAMTSL5, ADAR, ADARB1, ADARB2, ADARB2-AS1, ADAT1,
ADAT2, ADAT3, ADCK1, ADCK5, ADCY3, ADCY4, ADD1, ADD3, ADGRD1, ADGRE2, ADGRE5, ADGRF3, ADGRG5, ADGRL1, ADH5, ADHFE1, ADI1, ADIPOR1, ADIPOR2, ADIRF, ADISSP, ADK, ADM5, ADNP, ADO,
ADORA2A, ADPGK, ADPRH, ADPRM, ADPRS, ADRA2B, ADRB1, ADRM1, ADSL, ADSS1, ADSS2, AEBP2, AEN, AFDN, AFDN-DT, AFF1, AFF3, AFF4, AFG1L, AFG2A, AFG2B, AFG3L1P, AFG3L2, AFMID, AFTPH,
AGA, AGAP11, AGAP2, AGAP3, AGBL2, AGBL3, AGBL5, AGER, AGFG1, AGFG2, AGGF1, AGK, AGL, AGMAT, AGO1, AGO2, AGO3, AGO4, AGPAT1, AGPAT2, AGPAT3, AGPAT5, AGPS, AGTPBP1, AGTRAP,
AHCTF1, AHCYL1, AHCYL2, AHDC1, AHI1, AHI1-DT, AHNAK, AHSA1, AHSA2P, AICDA, AIDA, AIF1L, AIFM1, AIFM2, AIG1, AIM2, AIMP1, AIMP2, AIP, AIRIM, AJM1, AJUBA, AK2, AK3, AK4,
AK8, AK9, AKAP1, AKAP10, AKAP11, AKAP17A, AKAP8, AKAP8L, AKAP9, AKIRIN1, AKIRIN2, AKR1A1, AKR1B1, AKR1B15, AKR1C1, AKR7A2, AKT1S1, AKT2, AKTIP, ALAS1, ALCAM, ALDH16A1, ALDH18A1, ALDH1B1, ALDH3A1,
ALDH3A2, ALDH3B1, ALDH4A1, ALDH5A1, ALDH9A1, ALDOA, ALDOC, ALG1, ALG10, ALG10B, ALG11, ALG12, ALG13, ALG14, ALG2, ALG3, ALG5, ALG6, ALG8, ALG9, ALKBH1, ALKBH2, ALKBH3, ALKBH4, ALKBH5,
ALKBH6, ALKBH7, ALKBH8, ALMS1, ALOX15P1, ALOX5, ALOXE3, ALS2, ALYREF, AMACR, AMD1, AMDHD1, AMDHD2, AMH, AMIGO3, AMMECR1L, AMN1, AMOTL1, AMPD2, AMT, AMZ2, AMZ2P1, ANAPC1, ANAPC10, ANAPC11,
ANAPC13, ANAPC15, ANAPC16, ANAPC2, ANAPC4, ANAPC5, ANAPC7, ANG, ANGEL1, ANGEL2, ANGPTL6, ANKAR, ANKDD1A, ANKFY1, ANKHD1, ANKHD1-EIF4EBP3, ANKIB1, ANKLE1, ANKLE2, ANKMY2, ANKRA2, ANKRD10, ANKRD11, ANKRD12, ANKRD13A,
ANKRD13B, ANKRD13C, ANKRD13C-DT, ANKRD13D, ANKRD16, ANKRD17, ANKRD19P, ANKRD2, ANKRD20A2P, ANKRD20A3P, ANKRD20A4P, ANKRD24, ANKRD26, ANKRD27, ANKRD33B, ANKRD34A, ANKRD36B, ANKRD37, ANKRD39, ANKRD40, ANKRD42, ANKRD44, ANKRD45, ANKRD46, ANKRD49,
ANKRD50, ANKRD52, ANKRD54, ANKRD65, ANKS1A, ANKS3, ANKZF1, ANLN, ANO6, ANO8, ANP32A, ANP32B, ANP32E, ANPEP, ANTKMT, ANTXR2, ANXA11, ANXA2, ANXA2R, ANXA4, ANXA5, ANXA6, ANXA7, AOC2, AOPEP,
AP1AR, AP1B1, AP1G1, AP1G2, AP1M1, AP1S1, AP1S2, AP1S3, AP2A1, AP2A2, AP2B1, AP2M1, AP2S1, AP3B1, AP3D1, AP3M1, AP3M2, AP3S1, AP3S2, AP4B1, AP4E1, AP4M1, AP4S1, AP5M1, AP5S1,
AP5Z1, APAF1, APBA3, APBB1IP, APBB2, APBB3, APC, APEH, APEX1, APH1A, APH1B, API5, APIP, APLF, APLP2, APMAP, APOBEC3B, APOBEC3C, APOBEC3F, APOBR, APOC1, APOC4, APOC4-APOC2, APOE, APOL1,
APOL2, APOL6, APOLD1, APOM, APOO, APP, APPBP2, APPL1, APPL2, APRT, APTX, AQP1, AQP10, AQP3, AQP8, AQR, ARAF, ARAP1, ARAP2, ARB2A, ARB2BP, ARCN1, AREL1, ARF1, ARF3,
ARF4, ARF5, ARF6, ARFGAP2, ARFGAP3, ARFGEF2, ARFIP1, ARFIP2, ARFRP1, ARGFXP2, ARGLU1, ARHGAP1, ARHGAP10, ARHGAP11A, ARHGAP11B, ARHGAP12, ARHGAP15, ARHGAP17, ARHGAP18, ARHGAP19, ARHGAP19-SLIT1, ARHGAP21, ARHGAP22, ARHGAP27P1, ARHGAP30,
ARHGAP31, ARHGAP33, ARHGAP4, ARHGAP44, ARHGAP45, ARHGAP5, ARHGAP5-AS1, ARHGAP9, ARHGDIA, ARHGDIB, ARHGEF1, ARHGEF12, ARHGEF17, ARHGEF18, ARHGEF2, ARHGEF39, ARHGEF40, ARID1A, ARID1B, ARID2, ARID3A, ARID3B, ARID4A, ARID4B, ARID5A,
ARID5B, ARIH1, ARIH2, ARIH2OS, ARK2N, ARL1, ARL11, ARL14EP, ARL15, ARL16, ARL2, ARL2-SNX15, ARL2BP, ARL3, ARL4A, ARL5A, ARL5B, ARL6, ARL6IP1, ARL6IP4, ARL6IP5, ARL6IP6, ARL8A, ARL8B, ARMC1,
ARMC10, ARMC12, ARMC5, ARMC6, ARMC7, ARMC8, ARMC9, ARMH1, ARMH3, ARNT, ARPC1A, ARPC1B, ARPC2, ARPC3, ARPC4, ARPC4-TTLL3, ARPC5, ARPC5L, ARPP19, ARRB1, ARRB2, ARRDC1, ARRDC1-AS1, ARRDC2, ARRDC3,
ARSA, ARSB, ARSK, ART3, ART4, ARTN, ARV1, ARVCF, ASAH1, ASAH2B, ASAP1, ASAP2, ASB1, ASB16-AS1, ASB2, ASB3, ASB6, ASB7, ASB8, ASCC1, ASCC2, ASCC3, ASF1A, ASF1B, ASH1L,
ASH2L, ASIC4, ASL, ASMT, ASMTL-AS1, ASNS, ASNSD1, ASPH, ASPHD2, ASPM, ASPSCR1, ASTE1, ASTL, ASXL1, ASXL2, ATAD1, ATAD2, ATAD2B, ATAD3A, ATAD3B, ATAD5, ATE1, ATF1, ATF2, ATF3,
ATF4, ATF5, ATF6, ATF6B, ATF7, ATF7IP, ATF7IP2, ATG10, ATG101, ATG12, ATG13, ATG14, ATG16L1, ATG16L2, ATG2A, ATG2B, ATG3, ATG4B, ATG4C, ATG4D, ATG5, ATG7, ATG9A, ATIC, ATL1,
ATL2, ATL3, ATM, ATMIN, ATN1, ATOSA, ATOSB, ATOX1, ATP10D, ATP11A, ATP11B, ATP13A1, ATP13A2, ATP1A1, ATP1A1-AS1, ATP1A3, ATP1B1, ATP1B2, ATP1B3, ATP23, ATP2A1, ATP2A2, ATP2A3, ATP2B4, ATP2C1,
ATP5F1B, ATP5F1C, ATP5F1D, ATP5F1E, ATP5IF1, ATP5MC1, ATP5MC2, ATP5MC3, ATP5ME, ATP5MF, ATP5MF-PTCD1, ATP5MG, ATP5MJ, ATP5MK, ATP5PB, ATP5PD, ATP5PF, ATP5PO, ATP6V0A1, ATP6V0A2, ATP6V0B, ATP6V0C, ATP6V0D1, ATP6V0E1, ATP6V0E2,
ATP6V1A, ATP6V1B2, ATP6V1C1, ATP6V1D, ATP6V1E1, ATP6V1F, ATP6V1G1, ATP6V1G2, ATP6V1H, ATP7B, ATP8A1, ATP8B3, ATP9B, ATPAF1, ATPAF2, ATPSCKMT, ATR, ATRAID, ATRIP, ATRN, ATRNL1, ATXN1, ATXN10, ATXN1L, ATXN2,
ATXN2L, ATXN3, ATXN7, ATXN7L2, ATXN7L3, ATXN7L3B, AUNIP, AUP1, AURKA, AURKAIP1, AURKB, AUTS2, AVEN, AVL9, AVPR2, AXDND1, AXIN1, AXL, AZI2, AZIN1, AZIN2, B2M, B3GALNT2, B3GALT4, B3GALT6,
B3GAT3, B3GNT1, B3GNT2, B3GNT7, B3GNT8, B3GNT9, B4GALT1, B4GALT2, B4GALT3, B4GALT4, B4GALT5, B4GALT6, B4GALT7, B9D1, B9D2, BABAM1, BABAM2, BACC1, BACH1, BAD, BAG1, BAG2, BAG3, BAG4, BAG5,
BAGE, BAGE2, BAGE3, BAGE4, BAGE5, BAIAP2, BAIAP2L1, BAK1, BAMBI, BANF1, BANK1, BANP, BAP1, BARD1, BARHL1, BASP1, BASP1-AS1, BATF, BATF3, BAX, BAZ1A, BAZ1B, BAZ2A, BAZ2B, BBC3,
BBIP1, BBLN, BBOF1, BBS1, BBS10, BBS12, BBS2, BBS4, BBS5, BBS7, BBX, BCAP29, BCAP31, BCAR1, BCAS2, BCAS3, BCAS4, BCAT1, BCAT2, BCCIP, BCDIN3D, BCKDHA, BCKDHB, BCKDK, BCL10,
BCL11A, BCL2, BCL2A1, BCL2L1, BCL2L10, BCL2L11, BCL2L12, BCL2L13, BCL2L2, BCL2L2-PABPN1, BCL3, BCL6, BCL6B, BCL7A, BCL7B, BCL7C, BCL9L, BCLAF1, BCOR, BCR, BCRP2, BCRP3, BCS1L, BDNF-AS, BECN1,
BEND3, BEND6, BEST4, BET1L, BFAR, BHLHE40, BICD1, BICD2, BICDL3P, BICRA, BID, BIN2, BIN3, BIRC2, BIRC3, BIRC5, BIRC6, BIVM, BKGD, BLCAP, BLK, BLM, BLMH, BLNK, BLOC1S1,
BLOC1S1-RDH5, BLOC1S2, BLOC1S3, BLOC1S4, BLOC1S5, BLOC1S5-TXNDC5, BLOC1S6, BLTP2, BLTP3A, BLTP3B, BLVRA, BLVRB, BLZF1, BMAL1, BMAL2, BMF, BMI1, BMP1, BMP10, BMP2K, BMPR1A, BMPR2, BMS1, BMS1P1, BMS1P4,
BNIP1, BNIP2, BNIP3L, BOD1, BOD1L1, BOLA2, BOLA2B, BOLA3, BOLA3-DT, BOP1, BORA, BORCS5, BORCS6, BORCS7, BORCS7-ASMT, BORCS8, BORCS8-MEF2B, BPGM, BPHL, BPNT1, BPTF, BRAF, BRAP, BRAT1, BRCA1,
BRCA2, BRD10, BRD3, BRD3OS, BRD8, BRF2, BRI3, BRI3BP, BRICD5, BRIP1, BRIX1, BRK1, BRME1, BRMS1, BRMS1L, BROX, BRPF1, BRPF3, BRWD1, BRWD1-AS1, BSCL2, BSDC1, BSG, BST2, BTAF1,
BTBD1, BTBD10, BTBD19, BTBD6, BTBD7, BTBD9, BTD, BTF3, BTF3L4, BTG1, BTG2, BTK, BTLA, BTN1A1, BTN2A1, BTN2A2, BTRC, BUB1, BUB1B, BUB3, BUD13, BUD23, BUD31, BYSL, BZW1,
BZW2, C10orf71, C10orf88, C10orf95, C11orf21, C11orf24, C11ORF48, C11orf58, C11orf65, C11orf68, C11orf71, C12orf43, C12orf57, C12orf60, C14orf119, C14orf93, C15orf40, C15orf61, C15orf62, C16orf46, C16orf54, C16orf86, C16orf95, C17orf107, C17orf58,
C17orf75, C18ORF21, C18orf32, C18orf54, C19orf12, C19orf25, C19orf44, C19orf47, C19orf48P, C19orf53, C19orf73, C1D, C1GALT1, C1GALT1C1, C1orf122, C1orf159, C1orf174, C1orf216, C1orf220, C1orf35, C1orf50, C1orf52, C1orf53, C1orf56, C1orf74,
C1QBP, C1QC, C1QL1, C1QTNF6, C1R, C1RL, C1RL-AS1, C20orf141, C20orf144, C20orf203, C20orf204, C21orf58, C21orf91, C22orf15, C22orf23, C22orf39, C22orf46P, C2CD2, C2CD2L, C2CD3, C2CD5, C2orf15, C2orf42, C2orf66, C2orf68,
C2orf69, C2orf76, C2orf81, C3orf18, C3orf36, C3orf38, C3orf62, C4orf33, C4orf46, C5AR2, C5orf15, C5orf22, C5orf24, C5orf34, C5orf63, C6orf120, C6orf52, C6orf62, C6orf89, C7, C7orf25, C8G, C8orf33, C8orf44, C8orf44-SGK3,
C8orf76, C8orf82, C9orf163, C9orf40, C9orf43, C9orf78, C9orf85, CA1, CA11, CA5BP1, CA8, CAAP1, CAB39, CAB39L, CABIN1, CABLES1, CABLES2, CABYR, CACFD1, CACNA1E, CACNA1S, CACNA2D3, CACNB3, CACTIN, CACTIN-AS1,
CACUL1, CACYBP, CAD, CAGE1, CAHM, CALCOCO1, CALCOCO2, CALHM2, CALM1, CALM2, CALM3, CALML4, CALR, CALR3, CALU, CAMK1D, CAMK2D, CAMK2G, CAMKK2, CAMKMT, CAMLG, CAMP, CAMSAP1, CAMSAP2, CAMTA1,
CAMTA2, CAND1, CAND2, CANT1, CANX, CAP1, CAPN1, CAPN10, CAPN15, CAPN7, CAPNS1, CAPRIN1, CAPRIN2, CAPS2, CAPZA1, CAPZA2, CAPZB, CARD11, CARD19, CARD8, CARD8-AS1, CARF, CARHSP1, CARINH, CARM1,
CARMIL1, CARMIL2, CARNMT1, CARS1, CARS2, CASC3, CASD1, CASKIN2, CASP10, CASP2, CASP3, CASP6, CASP7, CASP8, CASP8AP2, CASP9, CASS4, CAST, CASTOR1, CASTOR2, CAT, CATIP, CATSPER2P1, CATSPER4, CATSPERD,
CATSPERG, CATSPERZ, CAV1, CAV2, CAVIN3, CBFA2T2, CBFA2T3, CBFB, CBL, CBLB, CBLL1, CBLN3, CBR1, CBR4, CBX1, CBX3, CBX3P2, CBX4, CBX5, CBX6, CBX7, CBX8, CBY1, CBY2, CC2D1A,
CC2D1B, CC2D2B, CCAR1, CCAR2, CCDC102A, CCDC102B, CCDC106, CCDC107, CCDC110, CCDC116, CCDC117, CCDC12, CCDC121, CCDC122, CCDC124, CCDC126, CCDC127, CCDC13, CCDC134, CCDC137, CCDC138, CCDC14, CCDC142, CCDC144BP, CCDC146,
CCDC15, CCDC152, CCDC157, CCDC159, CCDC163, CCDC166, CCDC167, CCDC171, CCDC174, CCDC18, CCDC180, CCDC184, CCDC186, CCDC191, CCDC24, CCDC25, CCDC28B, CCDC32, CCDC34, CCDC38, CCDC39, CCDC42, CCDC43, CCDC47, CCDC50,
CCDC51, CCDC57, CCDC59, CCDC6, CCDC61, CCDC62, CCDC66, CCDC69, CCDC7, CCDC71, CCDC71L, CCDC74A, CCDC77, CCDC78, CCDC80, CCDC82, CCDC85B, CCDC86, CCDC87, CCDC88A, CCDC88B, CCDC88C, CCDC9, CCDC90B, CCDC92,
CCDC93, CCDC97, CCL15, CCL22, CCL25, CCL3, CCL4, CCL5, CCM2, CCN1, CCNA2, CCNB1, CCNB1IP1, CCNB2, CCNC, CCND2, CCND3, CCNDBP1, CCNE1, CCNE2, CCNF, CCNG1, CCNG2, CCNH, CCNI,
CCNJ, CCNL1, CCNL2, CCNT1, CCNT2, CCNYL1, CCP110, CCPG1, CCR1, CCR10, CCR4, CCR5, CCR6, CCR8, CCR9, CCRL2, CCS, CCSER2, CCT2, CCT3, CCT4, CCT5, CCT6A, CCT6A2P, CCT6A3P,
CCT6B, CCT7, CCT8, CCZ1B, CD101, CD151, CD164, CD19, CD1D, CD200, CD200R1, CD22, CD226, CD248, CD27, CD274, CD28, CD2AP, CD2BP2, CD300A, CD300C, CD302, CD320, CD33, CD37,
CD38, CD40, CD44, CD46, CD47, CD48, CD52, CD53, CD55, CD58, CD59, CD5L, CD6, CD63, CD68, CD69, CD70, CD72, CD74, CD79A, CD79B, CD80, CD82, CD83, CD8A,
CD99P1, CDADC1, CDAN1, CDC123, CDC14A, CDC16, CDC20, CDC23, CDC25A, CDC25B, CDC26, CDC27, CDC34, CDC37, CDC37L1, CDC40, CDC42, CDC42BPB, CDC42EP1, CDC42EP2, CDC42EP3, CDC42SE1, CDC42SE2, CDC45, CDC50A,
CDC5L, CDC6, CDC7, CDC73, CDCA2, CDCA3, CDCA4, CDCA5, CDCA7, CDCA7L, CDCA8, CDH15, CDH17, CDH24, CDHR2, CDIP1, CDIPT, CDK1, CDK10, CDK11A, CDK11B, CDK12, CDK13, CDK14, CDK16,
CDK17, CDK19, CDK2, CDK2AP1, CDK2AP2, CDK4, CDK5, CDK5R1, CDK5RAP1, CDK5RAP2, CDK5RAP3, CDK6, CDK7, CDK8, CDK9, CDKAL1, CDKL1, CDKL3, CDKN1A, CDKN1B, CDKN2A, CDKN2A-AS1, CDKN2AIP, CDKN2B-AS1, CDKN2C,
CDKN2D, CDNF, CDON, CDPF1, CDR2, CDS2, CDT1, CDV3, CDYL2, CEACAM1, CEACAM21, CEACAM5, CEBPE, CEBPG, CEBPZ, CELF1, CELF3, CELF6, CELSR3, CEMP1, CENATAC, CEND1, CENPA, CENPBD1P, CENPC,
CENPE, CENPF, CENPH, CENPK, CENPL, CENPM, CENPN, CENPO, CENPP, CENPQ, CENPS, CENPS-CORT, CENPT, CENPU, CENPV, CENPW, CEP104, CEP120, CEP131, CEP135, CEP152, CEP162, CEP164, CEP170, CEP19,
CEP192, CEP20, CEP250, CEP290, CEP295, CEP350, CEP41, CEP43, CEP44, CEP55, CEP57, CEP57L1, CEP63, CEP68, CEP72, CEP76, CEP78, CEP83, CEP85, CEP85L, CEP95, CEP97, CEPT1, CERCAM, CERK,
CERS2, CERS4, CERS5, CERS6, CERT1, CES2, CES3, CETN3, CETN4P, CFAP119, CFAP20, CFAP210, CFAP221, CFAP251, CFAP276, CFAP298, CFAP36, CFAP410, CFAP418, CFAP52, CFAP53, CFAP57, CFAP61, CFAP68, CFAP69,
CFAP70, CFAP97, CFDP1, CFL1, CFL1P1, CFL2, CFLAR, CFLAR-AS1, CFP, CGAS, CGGBP1, CGREF1, CGRRF1, CHAC1, CHAC2, CHAF1A, CHAF1B, CHAMP1, CHCHD1, CHCHD10, CHCHD2, CHCHD3, CHCHD4, CHCHD5, CHCHD7,
CHD1, CHD1L, CHD2, CHD3, CHD4, CHD6, CHD8, CHD9, CHEK1, CHEK2, CHERP, CHFR, CHGB, CHIC2, CHKA, CHKB, CHKB-CPT1B, CHM, CHMP1A, CHMP1B, CHMP2A, CHMP2B, CHMP3, CHMP4A, CHMP4B,
CHMP5, CHMP6, CHORDC1, CHP1, CHPF, CHPF2, CHPT1, CHRAC1, CHRM1, CHRNA5, CHRNE, CHST11, CHST12, CHST13, CHST14, CHST2, CHSY1, CHTF18, CHTF8, CHTOP, CHUK, CHURC1, CHURC1-FNTB, CIAO1, CIAO2A,
CIAO2B, CIAO3, CIAPIN1, CIART, CIB1, CIB2, CIC, CIDEB, CIDECP1, CIITA, CILK1, CIMAP1B, CIMIP2C, CIMIP5, CINP, CIP2A, CIPC, CIRBP, CIRBP-AS1, CIRSR, CISD1, CISD2, CISD3, CISH, CITED2,
CITED4, CIZ1, CKAP2, CKAP2L, CKAP5, CKLF, CKLF-CMTM1, CKS1B, CKS2, CLASP1, CLASP2, CLASRP, CLCC1, CLCN2, CLCN3, CLCN5, CLCN6, CLCN7, CLDN12, CLDND1, CLDND2, CLEC11A, CLEC16A, CLEC17A, CLEC2D,
CLEC4M, CLEC7A, CLECL1, CLHC1, CLIC2, CLIC3, CLIC4, CLIC6, CLINT1, CLIP1, CLIP2, CLIP4, CLK1, CLK2, CLK4, CLMB, CLN3, CLN5, CLN6, CLNS1A, CLOCK, CLP1, CLPB, CLPP, CLPTM1,
CLPTM1L, CLPX, CLSPN, CLSTN3, CLTA, CLTB, CLTC, CLTCL1, CLUH, CLUHP3, CLYBL, CMAHP, CMAS, CMC1, CMC2, CMIP, CMKLR1, CMPK1, CMPK2, CMSS1, CMTM3, CMTM6, CMTR1, CMTR2, CNBP,
CNDP2, CNEP1R1, CNIH1, CNIH2, CNIH4, CNN2, CNNM2, CNNM3, CNNM4, CNOT1, CNOT10, CNOT11, CNOT12, CNOT2, CNOT3, CNOT4, CNOT6, CNOT6L, CNOT7, CNOT8, CNOT9, CNP, CNPPD1, CNPY2, CNPY3,
CNPY4, CNR1, CNR2, CNST, CNTD1, CNTNAP1, CNTROB, COA1, COA3, COA4, COA5, COA6, COA8, COASY, COCH, COG1, COG2, COG3, COG4, COG5, COG7, COG8, COIL, COL16A1, COL19A1,
COL1A1, COL6A4P1, COL6A5, COL8A2, COL9A2, COLEC11, COLGALT1, COLGALT2, COMMD1, COMMD10, COMMD2, COMMD3, COMMD3-BMI1, COMMD4, COMMD5, COMMD6, COMMD7, COMMD8, COMMD9, COMT, COMTD1, COP1, COPA, COPB1, COPB2,
COPE, COPG1, COPS2, COPS3, COPS4, COPS5, COPS6, COPS7A, COPS7B, COPS8, COPS9, COPZ1, COQ10A, COQ10B, COQ3, COQ4, COQ5, COQ6, COQ7, COQ8A, COQ8B, COQ9, CORIN, CORO1A, CORO1B,
CORO1C, CORO6, CORO7, CORO7-PAM16, COTL1, COX10, COX11, COX14, COX15, COX16, COX17, COX18, COX19, COX20, COX4I1, COX5A, COX5B, COX6A1, COX6B1, COX6C, COX7A2, COX7A2L, COX7C, COX8A, COXFA4,
COXFA4L2, COXFA4L3, CPAP, CPD, CPEB2, CPEB3, CPEB4, CPED1, CPLANE2, CPLX2, CPNE1, CPNE7, CPNE8, CPOX, CPPED1, CPQ, CPSF1, CPSF2, CPSF3, CPSF4, CPSF6, CPSF7, CPT1C, CPT2, CPTP,
CPXM1, CR1L, CR2, CRABP2, CRACR2A, CRACR2B, CRADD, CRAMP1, CRAT, CRBN, CRCP, CREB1, CREB3, CREB3L2, CREB3L4, CREBL2, CREBRF, CREBZF, CRELD1, CRELD2, CREM, CRIM1, CRIP1, CRIPT, CRK,
CRKL, CRLF2, CRLF3, CRLS1, CROT, CRPPA, CRTC1, CRTC2, CRTC3, CRY2, CRYAB, CRYBB2P1, CRYBG1, CRYL1, CRYZ, CRYZL1, CS, CSAD, CSDE1, CSE1L, CSF1, CSF2RB, CSGALNACT2, CSK, CSKMT,
CSNK1A1, CSNK1D, CSNK1E, CSNK1G1, CSNK1G2, CSNK1G3, CSNK2A1, CSNK2A2, CSPP1, CSRNP1, CSRNP2, CSRP1, CST3, CSTB, CSTF1, CSTF2, CSTF2T, CSTF3, CSTPP1, CTBP1, CTBP1-DT, CTBS, CTC1, CTCF, CTCFL,
CTDNEP1, CTDP1, CTDSP1, CTDSP2, CTDSPL2, CTF1, CTH, CTIF, CTNNAL1, CTNNB1, CTNNBIP1, CTNNBL1, CTNND1, CTNS, CTPS1, CTPS2, CTR9, CTRB1, CTSA, CTSB, CTSC, CTSH, CTSK, CTSO, CTSZ,
CTTN, CTU1, CTU2, CTXN1, CUEDC1, CUEDC2, CUL1, CUL2, CUL3, CUL4A, CUL5, CUL7, CUL9, CUTA, CUTC, CUX1, CWC15, CWC22, CWC25, CWC27, CWF19L1, CWF19L2, CXCL2, CXCR3, CXCR4,
CXCR5, CXorf38, CXorf58, CXXC1, CXXC4, CXXC5, CYB561, CYB561A3, CYB561D1, CYB561D2, CYB5A, CYB5B, CYB5D1, CYB5D2, CYB5R2, CYB5R3, CYB5R4, CYB5R5, CYBA, CYBC1, CYBRD1, CYC1, CYCS, CYFIP1, CYFIP2,
CYLD, CYP1B1, CYP20A1, CYP26A1, CYP27B1, CYP2R1, CYP2U1, CYP46A1, CYP4V2, CYP51A1, CYREN, CYRIB, CYS1, CYSRT1, CYSTM1, CYTH1, CYTH2, CYTH3, CYTH4, CYTIP, CYTOR, CZIB, D2HGDH, DAAM1, DAB2,
DACT3, DAD1, DAG1, DAGLB, DALRD3, DANCR, DAP, DAP3, DAPK1, DAPK3, DAPP1, DARS1, DARS2, DAZAP1, DAZAP2, DBF4, DBF4B, DBI, DBIL5P, DBNL, DBP, DBT, DCAF1, DCAF10, DCAF11,
DCAF12, DCAF13, DCAF15, DCAF16, DCAF17, DCAF5, DCAF6, DCAF7, DCAF8, DCAKD, DCBLD1, DCBLD2, DCDC1, DCHS1, DCK, DCLRE1A, DCLRE1B, DCLRE1C, DCP1A, DCP1B, DCP2, DCPH1, DCPS, DCTD, DCTN1,
DCTN2, DCTN3, DCTN4, DCTN5, DCTN6, DCTPP1, DCUN1D2, DCUN1D3, DCUN1D4, DCUN1D5, DCXR, DDA1, DDAH2, DDB1, DDB2, DDHD1, DDHD2, DDI2, DDIAS, DDIT3, DDIT4, DDN, DDOST, DDR2, DDRGK1,
DDX1, DDX11, DDX11L10, DDX11L2, DDX12P, DDX17, DDX18, DDX19A, DDX19B, DDX20, DDX21, DDX23, DDX24, DDX25, DDX27, DDX28, DDX31, DDX39A, DDX39B, DDX3X, DDX41, DDX42, DDX46, DDX47, DDX49,
DDX5, DDX50, DDX51, DDX52, DDX54, DDX55, DDX56, DDX59, DDX6, DDX60, DEAF1, DECR1, DECR2, DEDD, DEDD2, DEF6, DEF8, DEGS1, DEGS2, DEK, DELE1, DEMA1, DENND1A, DENND1B, DENND1C,
DENND2D, DENND3, DENND4A, DENND4B, DENND5A, DENND5B, DENND6A, DENND6B, DENR, DEPDC1B, DEPDC4, DEPDC5, DEPP1, DERA, DERL1, DERL2, DERL3, DESI1, DESI2, DET1, DFFA, DFFB, DGAT1, DGAT2, DGCR6L,
DGCR8, DGKA, DGKD, DGKE, DGKH, DGLUCY, DGUOK, DHCR24, DHCR7, DHDDS, DHFR, DHFR2, DHODH, DHPS, DHRS1, DHRS11, DHRS12, DHRS13, DHRS3, DHRS4, DHRS4-AS1, DHRS4L1, DHRS7, DHRS7B, DHRSX,
DHTKD1, DHX15, DHX29, DHX30, DHX33, DHX34, DHX35, DHX36, DHX37, DHX38, DHX40, DHX58, DHX8, DHX9, DIABLO, DIAPH1, DIAPH3, DICER1, DICER1-AS1, DIDO1, DIMT1, DIP2A, DIP2B, DIPK1A, DIPK2A,
DIS3, DIS3L, DIS3L2, DISP1, DISP2, DISP3, DIXDC1, DKC1, DLAT, DLD, DLEU1, DLEU2, DLG1, DLG2, DLG4, DLGAP5, DLK2, DLL4, DLST, DLX1, DMAC1, DMAC2, DMAC2L, DMAP1, DMBX1,
DMTF1, DMWD, DMXL1, DMXL2, DNA2, DNAAF10, DNAAF19, DNAAF2, DNAAF3, DNAAF5, DNAAF8, DNAH10, DNAH14, DNAH7, DNAI4, DNAI7, DNAJA1, DNAJA2, DNAJA3, DNAJB1, DNAJB11, DNAJB12, DNAJB14, DNAJB2, DNAJB4,
DNAJB5, DNAJB9, DNAJC1, DNAJC10, DNAJC11, DNAJC13, DNAJC14, DNAJC15, DNAJC16, DNAJC17, DNAJC18, DNAJC19, DNAJC2, DNAJC21, DNAJC22, DNAJC24, DNAJC25, DNAJC25-GNG10, DNAJC27, DNAJC27-AS1, DNAJC28, DNAJC3, DNAJC30, DNAJC4, DNAJC5,
DNAJC7, DNAJC8, DNAJC9, DNAJC9-AS1, DNAL1, DNASE1, DNASE1L3, DNASE2, DNLZ, DNM1, DNM1L, DNM2, DNMBP, DNMT1, DNMT3A, DNPEP, DNPH1, DNTTIP1, DNTTIP2, DOC2GP, DOCK10, DOCK2, DOCK4, DOCK7, DOCK9,
DOHH, DOK1, DOK2, DOK3, DOLK, DOLPP1, DOP1A, DOT1L, DPAGT1, DPCD, DPF1, DPF2, DPH1, DPH2, DPH3, DPH5, DPH6, DPH7, DPM1, DPM2, DPM3, DPP3, DPP7, DPP8, DPP9,
DPY19L2P2, DPY19L3, DPY19L4, DPY30, DPYD, DQX1, DR1, DRAM1, DRAM2, DRAP1, DRC10, DRC8, DRC9, DRG1, DRG2, DROSHA, DSC2, DSCC1, DSCR4, DSCR8, DSCR9, DSE, DSG2, DSN1, DSTYK,
DTD1, DTD2, DTL, DTNB, DTNBP1, DTWD1, DTWD2, DTX3L, DTX4, DTYMK, DUS1L, DUS2, DUS3L, DUS4L, DUSP1, DUSP10, DUSP11, DUSP12, DUSP14, DUSP16, DUSP19, DUSP2, DUSP22, DUSP23, DUSP28,
DUSP4, DUSP5, DUSP5P1, DUSP7, DUT, DVL1, DVL2, DVL3, DXO, DYM, DYNC1H1, DYNC1I2, DYNC1LI1, DYNC1LI2, DYNC2H1, DYNC2I1, DYNC2I2, DYNC2LI1, DYNLL1, DYNLL2, DYNLRB1, DYNLRB2, DYNLT1, DYNLT2, DYNLT2B,
DYNLT4, DYRK1A, DYRK1B, DYRK2, DYRK3, DYSF, DZANK1, DZIP3, E2F1, E2F2, E2F3, E2F4, E2F5, E2F6, E2F7, E4F1, EAF1, EAF2, EAPP, EARS2, EBAG9, EBF1, EBI3, EBNA1BP2, EBP,
ECD, ECE1, ECE2, ECH1, ECHDC1, ECHDC2, ECHS1, ECI1, ECI2, ECPAS, ECSIT, EDC3, EDC4, EDEM1, EDEM2, EDEM3, EDF1, EDN1, EDRF1, EEA1, EED, EEF1A1, EEF1AKMT1, EEF1AKMT2, EEF1AKMT3,
EEF1B2, EEF1D, EEF1E1, EEF1E1-BLOC1S5, EEF1G, EEF2, EEF2K, EEFSEC, EEIG1, EEIG2, EFCAB11, EFCAB12, EFCAB13, EFCAB14, EFCAB6, EFCAB7, EFEMP2, EFHC1, EFHC2, EFHD1, EFHD2, EFL1, EFNA3, EFNA4, EFNA5,
EFNB2, EFR3A, EFR3B, EFTUD2, EGFEM1P, EGFL7, EGLN2, EGOT, EGR1, EGR2, EGR3, EHBP1L1, EHD1, EHD4, EHF, EHMT1, EI24, EID1, EID2, EID2B, EID3, EIF1, EIF1AD, EIF1B, EIF2A,
EIF2AK2, EIF2AK3, EIF2B1, EIF2B2, EIF2B3, EIF2B4, EIF2B5, EIF2D, EIF2S1, EIF2S2, EIF2S3, EIF3A, EIF3B, EIF3D, EIF3E, EIF3F, EIF3G, EIF3H, EIF3I, EIF3J, EIF3K, EIF3L, EIF3M, EIF4A1, EIF4A2,
EIF4A3, EIF4B, EIF4E, EIF4E2, EIF4EBP1, EIF4EBP2, EIF4EBP3, EIF4ENIF1, EIF4G1, EIF4G2, EIF4G3, EIF4H, EIF5, EIF5A, EIF5B, EIF6, EIPR1, ELAC1, ELAC2, ELAPOR1, ELAVL1, ELAVL3, ELF1, ELF4, ELK1,
ELK3, ELK4, ELL, ELL2, ELL3, ELMO1, ELMOD2, ELMOD3, ELOA, ELOB, ELOC, ELOF1, ELOVL1, ELOVL5, ELOVL6, ELP1, ELP2, ELP3, ELP4, ELP5, ELP6, EMC1, EMC10, EMC2, EMC3,
EMC4, EMC6, EMC7, EMC8, EMC9, EME1, EME2, EMG1, EMID1, EML2, EML3, EML4, EML6, EMP3, EMSY, ENC1, ENDOD1, ENDOG, ENDOV, ENKD1, ENKUR, ENO1, ENO1-AS1, ENO2, ENO3,
ENOPH1, ENOSF1, ENSA, ENTPD3-AS1, ENTPD4, ENTPD5, ENTR1, ENTREP3, ENY2, EOGT, EOLA1, EOLA2, EP300, EP400, EP400P1, EPB41, EPB41L4A-AS1, EPB41L4B, EPB41L5, EPB42, EPC1, EPC2, EPCIP-AS1, EPDR1, EPG5,
EPHA10, EPHB2, EPHB4, EPHX2, EPHX3, EPM2A, EPM2AIP1, EPN1, EPN2, EPOP, EPOR, EPRS1, EPS15, EPS15L1, EPS8, EPSTI1, ERAL1, ERAP1, ERAP2, ERBB2, ERBIN, ERCC1, ERCC3, ERCC4, ERCC5,
ERCC6, ERCC6L2, ERCC6L2-AS1, ERF, ERG28, ERGIC1, ERGIC2, ERGIC3, ERH, ERI1, ERI2, ERICH6, ERLEC1, ERLIN1, ERLIN2, ERMAP, ERMARD, ERMN, ERMP1, ERN1, ERO1A, ERO1B, ERP29, ERP44, ERRFI1

Gene list: STAT5A
signal transducer and activator of transcription 5A. The protein encoded by this gene is a member of the STAT family of transcription factors. In response to cytokines and growth factors, STAT family members are phosphorylated by the receptor associated kinases, and then form homo- or heterodimers that translocate to the cell nucleus where they act as transcription activators. This protein is activated by, and mediates the responses of many cell ligands, such as IL2, IL3, IL7 GM-CSF, erythropoietin, thrombopoietin, and different growth hormones. Activation of this protein in myeloma and lymphoma associated with a TEL/JAK2 gene fusion is independent of cell stimulus and has been shown to be essential for tumorigenesis. The mouse counterpart of this gene is found to induce the expression of BCL2L1/BCL-X(L), which suggests the antiapoptotic function of this gene in cells. Alternatively spliced transcript variants have been found for this gene. [provided by RefSeq, Dec 2013] (NCBI Entrez Gene Database, 6776)
Link: http://www.ncbi.nlm.nih.gov/gene/6776
